abnormal cell cycle arrest in meiotic interphase before premeiotic DNA replication
Schizosaccharomyces pombe, PomBase single-locus phenotype annotations

A cellular process phenotype in which progression through the meiotic cell cycle is arrested during the first meiotic interphase, before premeiotic DNA replication has taken place.

Identifier: FYPO:0003287
Synonyms: abnormal cell cycle arrest in meiotic interphase preceding premeiotic DNA replication; abnormal meiotic cell cycle arrest in interphase before premeiotic DNA replication
Parent terms: is a abnormally arrested meiotic cell cycle

Genes whose perturbation gives this phenotype (1):
- mei2 (RNA-binding protein Mei2): mei2- (unknown, Not assayed or wild type, microscopy) PMID:3861929
